Gene set: extension
Species: Homo sapiens
Database: Harmonizome dataset GeneRIF Biological Term Annotations
Set type: biological term
Association: gene-biological term associations from literature-supported statements describing functions of genes
Measurement: association by literature curation

Genes (198):
ABCA4 ACTG1 ADORA2A AGXT APC APOA1 APOE APP ARF6 ARHGAP32 ARHGAP33 ASH2L ATXN3 AURKA B3GALT5 BCAR1 BIRC5 BRAF BRIP1 CAD CAV1 CCR5 CCR7 CD46 CD59
CDC42 CDK4 CDK6 CFC1 CHD7 COASY COL2A1 CRP CRYAA CRYAB CRYGD CXCL9 CXCR4 CYTH2 DCTN1 DLG4 ERCC3 ESR1 ESR2 EXOC2 F10 F13A1 F2 F9 FEZ1
FGF2 FGF3 FKBP8 FN1 GC GGA1 GLI2 GNAQ GOLPH3 GPR55 GPRASP1 GRK2 GSK3B GSN HGF HIF1A HLA-B HMGB1 HMGB2 HOXB9 HP HSD17B10 HSP90AA1 HTR2C ID1
IDH1 IDH2 IL10 IL12B IL6 IMPDH1 ITGA2B ITGAL ITGB3 JDP2 KCTD11 KLK3 LARGE1 LGALS1 LIMK1 LINGO1 LSM4 MAD2L2 MARS1 MBD3 MCF2 MCM2 MIR145 MOCS3 MSN
MTHFR MUC16 MYO10 MYO15A MYO18A MYP11 NDE1 NEDD9 NOTCH1 NPPB NUP214 ODF2 OLIG1 P2RY12 PAH PAK2 PALS1 PANK2 PBX1 PCNA PCOLCE2 PIN4 PLK1 PLXNB1 POLB
POLH POLI POLK POLL POLM POLQ POLRMT POU3F4 PREX2 PRPF19 PTPN11 PTX3 PUS1 PXN RAC1 RAD51 RAP1A RASSF5 RECQL4 REV1 RHBDF1 RHOA RIGI ROCK2 RPS27A
RTEL1 S100A8 S100A9 SEMA3A SEMA4D SERPIND1 SERPINE1 SH3RF3 SIRT1 SLBP SLC9A1 SMAD7 SNCA SNX10 SOD1 STMN2 SUMF1 TAP1 TAP2 TERT TGFB1 TGFBR1 THRA TIAL1 TIAM1
TNF TNNI3 TOPBP1 TP53 TP63 TRIO TRPC1 TRPC4 TRPC6 TYMS UBE2C UBE3A UNC5A UNC5B UNC5C VASP VAV2 VEGFA VIM WFDC2 WNK1 WNT9A YWHAZ
